Organism: Xenopus laevis
Source: Gene Ontology annotations
Aspect: molecular function
Evidence codes: IEA electronic annotation; ISS sequence or structural similarity

Genes annotated directly (3):
- haao.L (3-hydroxyanthranilate 3,4-dioxygenase L homeolog): enables, ISS; IEA
- cdo1.L (cysteine dioxygenase type 1 L homeolog): enables, IEA
- cdo1.S (cysteine dioxygenase type 1 S homeolog): enables, IEA

GO term: ferrous iron binding
Binding to a ferrous iron ion, Fe(II).
Identifier: GO:0008198
Parent terms: is a iron ion binding
